MRPL43 (Homo sapiens): relations recorded in curated interaction databases

MRPL43 interacts with ACAD9 (BioGRID) [PMID 32877691]; AKAP5 (IntAct/BioGRID) [PMID 26496610]; ALYREF (IntAct/BioGRID) [PMID 30833792]; ARRB2 (IntAct/BioGRID) [PMID 17353931]; ATAD3A (IntAct) [PMID 22453275]; AUH (BioGRID) [PMID 32877691]; AURKAIP1 (IntAct/BioGRID) [PMID 29568061, 32737313]; C1QBP (BioGRID) [PMID 32877691]; CAND1 (IntAct/BioGRID) [PMID 21145461]; CASQ2 (BioGRID) [PMID 26186194]; CCDC90B (BioGRID) [PMID 32877691]; CFTR (IntAct) [PMID 36012204]; CHCHD1 (IntAct/BioGRID) [PMID 32737313, 32877691]; CLPP (BioGRID) [PMID 32628020]; COPS5 (IntAct/BioGRID) [PMID 21145461]; COX4I1 (BioGRID) [PMID 34079125]; CRYZ (BioGRID) [PMID 32877691]; CS (BioGRID) [PMID 32877691]; CYLD (BioGRID) [PMID 27591049]; DAP3 (IntAct) [PMID 32737313]; DDX28 (BioGRID) [PMID 32877691]; DDX56 (IntAct/BioGRID) [PMID 17353931]; DHX30 (BioGRID) [PMID 32877691]; DNAJA3 (BioGRID) [PMID 33957083]; DNAJC15 (BioGRID) [PMID 33957083].
MRPL43 interacts with DNAJC19 (BioGRID) [PMID 33957083]; DPF2 (BioGRID) [PMID 28533407]; E2F4 (BioGRID) [PMID 35253629]; EGFR (BioGRID) [PMID 28065597]; EIF1B (IntAct) [PMID 17353931]; EXD2 (BioGRID) [PMID 32877691]; FASTKD2 (BioGRID) [PMID 32877691]; FASTKD3 (BioGRID) [PMID 32877691]; FASTKD5 (BioGRID) [PMID 32877691]; FGFR3 (IntAct/BioGRID) [PMID 35384245]; FXR2 (IntAct/BioGRID) [PMID 25416956]; GADD45GIP1 (IntAct/BioGRID) [PMID 25278503, 28892042, 32737313, 33961781]; GATD3 (BioGRID) [PMID 32877691]; GFM1 (IntAct/BioGRID) [PMID 32737313, 32877691]; GFM2 (BioGRID) [PMID 32877691]; GLS (IntAct/BioGRID) [PMID 26186194, 28514442, 33961781]; GRSF1 (BioGRID) [PMID 29395067, 32877691]; H1-6 (IntAct/BioGRID) [PMID 24981860]; HDLBP (BioGRID) [PMID 36244648]; HINT2 (BioGRID) [PMID 32877691]; HNF4A (BIND) [PMID 14988562]; HNRNPA1 (BioGRID) [PMID 25324306]; HSCB (BioGRID) [PMID 33957083]; HSPD1 (IntAct/BioGRID) [PMID 29568061]; ITGA4 (BioGRID) [PMID 22623428].
MRPL43 interacts with KAT5 (IntAct) [PMID 32814053]; KLF15 (IntAct/BioGRID) [PMID 35140242]; LAMTOR3 (BioGRID) [PMID 22939629]; LMO3 (IntAct) [PMID 32814053]; LONP1 (BioGRID) [PMID 32877691]; LRPPRC (BioGRID) [PMID 32877691]; LRRK2 (IntAct) [PMID 31046837]; LTK (IntAct/BioGRID) [PMID 35384245]; MALSU1 (IntAct/BioGRID) [PMID 26186194, 28892042, 33961781]; MAST1 (IntAct/BioGRID) [PMID 32707033]; MCU (BioGRID) [PMID 32877691]; MCUB (BioGRID) [PMID 32877691]; MDH2 (BioGRID) [PMID 32877691]; METTL15 (BioGRID) [PMID 32877691]; METTL17 (BioGRID) [PMID 32877691]; MGST3 (IntAct) [PMID 29568061]; MIEF1 (IntAct) [PMID 28892042]; MRM1 (BioGRID) [PMID 29568061]; MRPL1 (IntAct/BioGRID) [PMID 26496610]; MRPL10 (IntAct/BioGRID) [PMID 25278503, 28514442, 28892042, 32737313, 33961781]; MRPL11 (IntAct/BioGRID) [PMID 25278503, 28892042, 32737313, 32877691]; MRPL12 (IntAct/BioGRID) [PMID 32737313, 33961781]; MRPL13 (IntAct/BioGRID) [PMID 25278503, 28892042, 32737313, 33961781]; MRPL14 (IntAct) [PMID 25278503, 28892042, 32737313]; MRPL15 (IntAct/BioGRID) [PMID 24981860, 25278503, 28892042, 32737313].
MRPL43 interacts with MRPL16 (IntAct) [PMID 25278503, 28892042, 32737313]; MRPL17 (IntAct) [PMID 25278503, 28892042, 32737313]; MRPL18 (IntAct/BioGRID) [PMID 24981860, 25278503, 28892042, 33961781]; MRPL19 (IntAct/BioGRID) [PMID 24981860, 25278503, 28892042, 32737313]; MRPL2 (IntAct/BioGRID) [PMID 25278503, 28892042, 32737313, 33961781]; MRPL20 (IntAct/BioGRID) [PMID 24981860, 25278503, 26186194, 28514442, 28892042, 32737313 and 1 more]; MRPL21 (IntAct/BioGRID) [PMID 25278503, 28892042, 32737313, 33961781]; MRPL22 (IntAct) [PMID 25278503, 28892042]; MRPL23 (IntAct/BioGRID) [PMID 25278503, 28892042, 32737313, 33961781]; MRPL24 (IntAct) [PMID 25278503, 28892042, 32737313]; MRPL27 (IntAct/BioGRID) [PMID 24981860, 25278503, 28892042, 32737313, 33961781]; MRPL28 (IntAct/BioGRID) [PMID 25278503, 28892042, 32737313, 33961781]; MRPL3 (IntAct) [PMID 25278503, 28892042, 32737313]; MRPL30 (IntAct/BioGRID) [PMID 25278503, 28892042, 32737313, 33961781]; MRPL32 (IntAct) [PMID 25278503, 28892042, 32737313]; MRPL33 (IntAct) [PMID 25278503, 28892042, 32737313]; MRPL34 (IntAct) [PMID 25278503, 28892042, 32737313]; MRPL35 (IntAct) [PMID 25278503, 28892042, 32737313]; MRPL36 (IntAct) [PMID 25278503, 28892042, 32737313]; MRPL37 (IntAct/BioGRID) [PMID 25278503, 28892042, 32737313, 33961781]; MRPL38 (IntAct/BioGRID) [PMID 24981860, 25278503, 28892042, 32737313]; MRPL39 (IntAct/BioGRID) [PMID 24981860, 25278503, 26186194, 28892042, 32737313]; MRPL4 (IntAct/BioGRID) [PMID 24981860, 25278503, 26186194, 28514442, 28892042, 32737313 and 1 more]; MRPL40 (IntAct/BioGRID) [PMID 22939629, 25278503, 28892042, 32737313]; MRPL41 (IntAct) [PMID 25278503, 28892042, 32737313].
MRPL43 interacts with MRPL42 (IntAct/BioGRID) [PMID 25278503, 26186194, 28514442, 28892042, 32737313, 33961781]; MRPL44 (IntAct/BioGRID) [PMID 24981860, 25278503, 26186194, 28514442, 28892042, 32737313 and 1 more]; MRPL45 (IntAct) [PMID 25278503, 28892042, 32737313]; MRPL46 (IntAct) [PMID 25278503, 28892042, 32737313]; MRPL47 (IntAct/BioGRID) [PMID 22939629, 25278503, 26186194, 28514442, 28892042, 32737313 and 1 more]; MRPL48 (IntAct) [PMID 25278503, 28892042, 32737313]; MRPL49 (IntAct) [PMID 25278503, 28892042, 32737313]; MRPL50 (IntAct/BioGRID) [PMID 25278503, 26496610, 28514442, 28892042, 32737313, 33961781]; MRPL51 (IntAct/BioGRID) [PMID 25278503, 28892042, 32737313, 33961781]; MRPL52 (IntAct/BioGRID) [PMID 25278503, 28892042, 33961781]; MRPL53 (IntAct/BioGRID) [PMID 25278503, 28892042, 32737313, 33961781]; MRPL54 (IntAct) [PMID 28892042, 32737313]; MRPL55 (IntAct) [PMID 28892042, 32737313]; MRPL57 (IntAct) [PMID 25278503, 28892042, 32737313]; MRPL58 (IntAct/BioGRID) [PMID 20186120, 25278503, 28892042, 32737313, 32877691]; MRPL9 (IntAct/BioGRID) [PMID 25278503, 26496610, 28892042, 32737313]; MRPS10 (IntAct) [PMID 32737313]; MRPS11 (IntAct) [PMID 32737313]; MRPS12 (IntAct/BioGRID) [PMID 32737313, 32877691]; MRPS14 (IntAct) [PMID 32737313]; MRPS15 (IntAct) [PMID 32737313]; MRPS16 (IntAct) [PMID 32737313]; MRPS17 (IntAct) [PMID 32737313]; MRPS18A (IntAct) [PMID 25278503, 28892042, 32737313]; MRPS18B (IntAct) [PMID 32737313].
MRPL43 interacts with MRPS18C (IntAct) [PMID 32737313]; MRPS2 (IntAct) [PMID 32737313]; MRPS21 (IntAct) [PMID 32737313]; MRPS22 (IntAct) [PMID 32737313]; MRPS23 (IntAct) [PMID 32737313]; MRPS24 (IntAct) [PMID 32737313]; MRPS25 (IntAct) [PMID 32737313]; MRPS26 (IntAct/BioGRID) [PMID 32737313, 32877691]; MRPS27 (IntAct) [PMID 32737313]; MRPS28 (IntAct) [PMID 32737313]; MRPS30 (IntAct/BioGRID) [PMID 25278503, 26186194, 28514442, 28892042, 32737313, 33961781]; MRPS31 (IntAct) [PMID 32737313]; MRPS33 (IntAct) [PMID 32737313]; MRPS34 (IntAct) [PMID 32737313]; MRPS35 (IntAct) [PMID 32737313]; MRPS5 (IntAct) [PMID 32737313]; MRPS6 (IntAct) [PMID 32737313]; MRPS7 (IntAct) [PMID 32737313]; MRPS9 (IntAct) [PMID 32737313]; MRRF (BioGRID) [PMID 32877691]; MTERF3 (BioGRID) [PMID 32877691]; MTG1 (BioGRID) [PMID 32877691]; MTG2 (BioGRID) [PMID 32877691]; MTIF2 (BioGRID) [PMID 32877691]; MTIF3 (BioGRID) [PMID 32877691].
MRPL43 interacts with MTNAP1 (BioGRID) [PMID 32877691]; MTRES1 (BioGRID) [PMID 32877691]; MTRF1 (BioGRID) [PMID 32877691]; MTRF1L (BioGRID) [PMID 32877691]; MTRFR (BioGRID) [PMID 32877691]; MYC (BioGRID) [PMID 35013218, 36424410]; MYCN (BioGRID) [PMID 35013218]; NACC1 (IntAct/BioGRID) [PMID 26186194, 28514442, 33961781]; NAP1L4 (BioGRID) [PMID 24981860]; NDUFA2 (BioGRID) [PMID 22939629]; NDUFAB1 (IntAct) [PMID 28892042]; NDUFAF5 (IntAct/BioGRID) [PMID 26186194, 28514442, 33961781]; NGRN (BioGRID) [PMID 32877691]; NPM1 (BioGRID) [PMID 23402259]; PDK1 (IntAct/BioGRID) [PMID 29568061]; PLEKHA4 (BioGRID) [PMID 31091453]; PMPCA (BioGRID) [PMID 32877691]; PMPCB (BioGRID) [PMID 32877691]; PRKCA (IntAct) [PMID 32814053]; PRKCI (IntAct/BioGRID) [PMID 31980649]; PRRC2A (BioGRID) [PMID 29395067]; PTCD3 (IntAct) [PMID 32737313]; PTPN11 (IntAct) [PMID 35384245]; PXN (IntAct/BioGRID) [PMID 31980649]; RAF1 (BioGRID) [PMID 36244648].
MRPL43 interacts with RARA (BioGRID) [PMID 23402259]; RBMS2 (BioGRID) [PMID 33961781]; RC3H1 (BioGRID) [PMID 30209976]; RC3H2 (BioGRID) [PMID 30209976]; RECQL4 (BioGRID) [PMID 29229926]; RHOG (BioGRID) [PMID 31871319]; RPL10 (BioGRID) [PMID 33961781]; RPL19 (BioGRID) [PMID 33961781]; RPL37 (BioGRID) [PMID 33961781]; RPS18 (BioGRID) [PMID 22939629]; RPS6 (IntAct/BioGRID) [PMID 29568061]; RPS8 (BioGRID) [PMID 26186194, 33961781]; RPUSD4 (BioGRID) [PMID 32877691]; SERBP1 (BioGRID) [PMID 28695742]; SETDB1 (IntAct) [PMID 32814053]; SLIRP (BioGRID) [PMID 32877691]; SLK (IntAct/BioGRID) [PMID 26186194, 28514442, 33961781]; SMAD4 (BioGRID) [PMID 31932471]; SNIP1 (BioGRID) [PMID 30404004]; SNRNP70 (BioGRID) [PMID 29802200]; SRPK1 (IntAct/BioGRID) [PMID 23602568]; SSBP1 (IntAct/BioGRID) [PMID 22453275, 32877691]; TACO1 (BioGRID) [PMID 32877691]; TBRG4 (BioGRID) [PMID 32877691]; TFAM (IntAct/BioGRID) [PMID 22453275, 32877691].
MRPL43 interacts with TMEM70 (BioGRID) [PMID 32877691]; TRIM67 (BioGRID) [PMID 36215168]; TRMT61B (IntAct/BioGRID) [PMID 29568061]; TRUB2 (BioGRID) [PMID 32877691]; TSFM (BioGRID) [PMID 32877691]; TUFM (BioGRID) [PMID 32877691]; UTP25 (BioGRID) [PMID 24981860]; VASP (IntAct/BioGRID) [PMID 35044719]; VCAM1 (IntAct/BioGRID) [PMID 19738201, 22623428]; VWA8 (BioGRID) [PMID 32877691]; YBX1 (IntAct) [PMID 22118625]; YBX2 (BioGRID) [PMID 33961781]; YWHAG (IntAct) [PMID 32814053]; ZRANB1 (BioGRID) [PMID 35944360].
MRPL43 is in a complex with DAP3 (CORUM) [PMID 14681386]; GADD45GIP1 (IntAct) [PMID 14681455, 25838379, 26789594, 27023846]; KGD4 (CORUM) [PMID 14681386]; LACTB (CORUM) [PMID 14681386]; MRPL1 (IntAct/CORUM) [PMID 14681386, 14681455, 25838379, 26789594, 27023846]; MRPL10 (IntAct/CORUM) [PMID 14681386, 14681455, 25838379, 26789594, 27023846]; MRPL11 (IntAct/CORUM) [PMID 14681386, 14681455, 25838379, 26789594, 27023846]; MRPL12 (IntAct/CORUM) [PMID 14681386, 14681455, 25838379, 26789594, 27023846]; MRPL13 (IntAct/CORUM) [PMID 14681386, 14681455, 25838379, 26789594, 27023846]; MRPL14 (IntAct/CORUM) [PMID 14681386, 14681455, 25838379, 26789594, 27023846]; MRPL15 (IntAct/CORUM) [PMID 14681386, 14681455, 25838379, 26789594, 27023846]; MRPL16 (IntAct/CORUM) [PMID 14681386, 14681455, 25838379, 26789594, 27023846]; MRPL17 (IntAct/CORUM) [PMID 14681386, 14681455, 25838379, 26789594, 27023846]; MRPL18 (IntAct/CORUM) [PMID 14681386, 14681455, 25838379, 26789594, 27023846]; MRPL19 (IntAct/CORUM) [PMID 14681386, 14681455, 25838379, 26789594, 27023846]; MRPL2 (IntAct/CORUM) [PMID 14681386, 14681455, 25838379, 26789594, 27023846]; MRPL20 (IntAct/CORUM) [PMID 14681386, 14681455, 25838379, 26789594, 27023846]; MRPL21 (IntAct/CORUM) [PMID 14681386, 14681455, 25838379, 26789594, 27023846]; MRPL22 (IntAct/CORUM) [PMID 14681386, 14681455, 25838379, 26789594, 27023846]; MRPL23 (IntAct/CORUM) [PMID 14681386, 14681455, 25838379, 26789594, 27023846]; MRPL24 (IntAct/CORUM) [PMID 14681386, 14681455, 25838379, 26789594, 27023846]; MRPL27 (IntAct/CORUM) [PMID 14681386, 14681455, 25838379, 26789594, 27023846]; MRPL28 (IntAct/CORUM) [PMID 14681386, 14681455, 25838379, 26789594, 27023846]; MRPL3 (IntAct/CORUM) [PMID 14681386, 14681455, 25838379, 26789594, 27023846]; MRPL30 (IntAct/CORUM) [PMID 14681386, 14681455, 25838379, 26789594, 27023846].
MRPL43 is in a complex with MRPL32 (IntAct/CORUM) [PMID 14681386, 14681455, 25838379, 26789594, 27023846]; MRPL33 (IntAct/CORUM) [PMID 14681386, 14681455, 25838379, 26789594, 27023846]; MRPL34 (IntAct/CORUM) [PMID 14681386, 14681455, 25838379, 26789594, 27023846]; MRPL35 (IntAct/CORUM) [PMID 14681386, 14681455, 25838379, 26789594, 27023846]; MRPL36 (IntAct/CORUM) [PMID 14681386, 14681455, 25838379, 26789594, 27023846]; MRPL37 (IntAct/CORUM) [PMID 14681386, 14681455, 25838379, 26789594, 27023846]; MRPL38 (IntAct/CORUM) [PMID 14681386, 14681455, 25838379, 26789594, 27023846]; MRPL39 (IntAct/CORUM) [PMID 14681386, 14681455, 25838379, 26789594, 27023846]; MRPL4 (IntAct/CORUM) [PMID 14681386, 14681455, 25838379, 26789594, 27023846]; MRPL40 (IntAct/CORUM) [PMID 14681386, 14681455, 25838379, 26789594, 27023846]; MRPL41 (IntAct/CORUM) [PMID 14681386, 14681455, 25838379, 26789594, 27023846]; MRPL42 (IntAct/CORUM) [PMID 14681386, 14681455, 25838379, 26789594, 27023846]; MRPL44 (IntAct/CORUM) [PMID 14681386, 14681455, 25838379, 26789594, 27023846]; MRPL45 (IntAct/CORUM) [PMID 14681386, 14681455, 25838379, 26789594, 27023846]; MRPL46 (IntAct/CORUM) [PMID 14681386, 14681455, 25838379, 26789594, 27023846]; MRPL47 (IntAct/CORUM) [PMID 14681386, 14681455, 25838379, 26789594, 27023846]; MRPL48 (IntAct/CORUM) [PMID 14681386, 14681455, 25838379, 26789594, 27023846]; MRPL49 (IntAct/CORUM) [PMID 14681386, 14681455, 25838379, 26789594, 27023846]; MRPL50 (IntAct/CORUM) [PMID 14681386, 14681455, 25838379, 26789594, 27023846]; MRPL51 (IntAct/CORUM) [PMID 14681386, 14681455, 25838379, 26789594, 27023846]; MRPL52 (IntAct/CORUM) [PMID 14681386, 14681455, 25838379, 26789594, 27023846]; MRPL53 (IntAct/CORUM) [PMID 14681386, 14681455, 25838379, 26789594, 27023846]; MRPL54 (IntAct/CORUM) [PMID 14681386, 14681455, 25838379, 26789594, 27023846]; MRPL55 (IntAct/CORUM) [PMID 14681386, 14681455, 25838379, 26789594, 27023846]; MRPL57 (IntAct) [PMID 14681455, 25838379, 26789594, 27023846].
MRPL43 is in a complex with MRPL58 (IntAct) [PMID 14681455, 25838379, 26789594, 27023846]; MRPL9 (IntAct/CORUM) [PMID 14681386, 14681455, 25838379, 26789594, 27023846]; MRPS10 (CORUM) [PMID 14681386]; MRPS11 (CORUM) [PMID 14681386]; MRPS12 (CORUM) [PMID 14681386]; MRPS14 (CORUM) [PMID 14681386]; MRPS15 (CORUM) [PMID 14681386]; MRPS16 (CORUM) [PMID 14681386]; MRPS17 (CORUM) [PMID 14681386]; MRPS18A (IntAct/CORUM) [PMID 14681386, 14681455, 25838379, 26789594, 27023846]; MRPS18B (CORUM) [PMID 14681386]; MRPS18C (CORUM) [PMID 14681386]; MRPS2 (CORUM) [PMID 14681386]; MRPS21 (CORUM) [PMID 14681386]; MRPS22 (CORUM) [PMID 14681386]; MRPS23 (CORUM) [PMID 14681386]; MRPS24 (CORUM) [PMID 14681386]; MRPS25 (CORUM) [PMID 14681386]; MRPS26 (CORUM) [PMID 14681386]; MRPS27 (CORUM) [PMID 14681386]; MRPS28 (CORUM) [PMID 14681386]; MRPS30 (IntAct/CORUM) [PMID 14681386, 14681455, 25838379, 26789594, 27023846]; MRPS31 (CORUM) [PMID 14681386]; MRPS33 (CORUM) [PMID 14681386]; MRPS34 (CORUM) [PMID 14681386].
MRPL43 is in a complex with MRPS35 (CORUM) [PMID 14681386]; MRPS5 (CORUM) [PMID 14681386]; MRPS6 (CORUM) [PMID 14681386]; MRPS7 (CORUM) [PMID 14681386]; MRPS9 (CORUM) [PMID 14681386].